Organism: Homo sapiens
Source: DisGeNET, all sources
Class: Congenital Abnormality

Score 0.3 or more (1):
FREM1

Score 0.1 to 0.3 (7):
- ALX3 (ALX homeobox 3)
- NF1 (neurofibromin 1)
- ALX1 (ALX homeobox 1)
- TBX4 (T-box transcription factor 4)
- ZSWIM6 (zinc finger SWIM-type containing 6)
- ALX4 (ALX homeobox 4)
- HYLS1 (HYLS1 centriolar and ciliogenesis associated)

Score below 0.1, mostly text-mined (1):
- ZIC2 (Zic family zinc finger 2)

Disease: Bifid nose
UMLS: C0221363
